Organism: Macaca mulatta
Source: Gene Ontology annotations
Aspect: biological process
Evidence codes: IEA electronic annotation

Genes annotated directly (1):
- NUDT15 (nudix hydrolase 15): involved in, IEA

Further genes annotated to more specific terms (100):
- LOC710798 (pyruvate kinase PKM)
- NNMT (nicotinamide N-methyltransferase)
- PDE9A (phosphodiesterase 9A)
- NT5C1A (5'-nucleotidase, cytosolic IA)
- ENO2 (enolase 2)
- ALDOC (aldolase, fructose-bisphosphate C)
- FHIT (fragile histidine triad diadenosine triphosphatase)
- LOC696959 (phosphoglycerate mutase 1)
- PDE2A (phosphodiesterase 2A)
- NT5C2 (5'-nucleotidase, cytosolic II)
- GDA (guanine deaminase)
- ENTPD1 (ectonucleoside triphosphate diphosphohydrolase 1)
- DPYD (dihydropyrimidine dehydrogenase)
- PDE4A (phosphodiesterase 4A)
- UPP1 (uridine phosphorylase 1)
- PDE4D (phosphodiesterase 4D)
- ACOT7 (acyl-CoA thioesterase 7)
- DNPH1 (2'-deoxynucleoside 5'-phosphate N-hydrolase 1)
- ARAP1 (ArfGAP with RhoGAP domain, ankyrin repeat and PH domain 1)
- PDE8A (phosphodiesterase 8A)
- PGAM1 (phosphoglycerate mutase 1)
- PDE8B (phosphodiesterase 8B)
- TPI1 (triosephosphate isomerase 1)
- ENO4 (enolase 4)
- ADPGK (ADP dependent glucokinase)
- HK3 (hexokinase 3)
- ENTPD3 (ectonucleoside triphosphate diphosphohydrolase 3)
- NUDT4 (nudix hydrolase 4)
- NUDT18 (nudix hydrolase 18)
- PDE4C (phosphodiesterase 4C)
- BPGM (bisphosphoglycerate mutase)
- NT5C (5', 3'-nucleotidase, cytosolic)
- VNN1 (vanin 1)
- HK2 (hexokinase 2)
- ADA (adenosine deaminase)
- PGAM2 (phosphoglycerate mutase 2)
- ENTPD2 (ectonucleoside triphosphate diphosphohydrolase 2)
- PARP14 (poly(ADP-ribose) polymerase family member 14)
- HK1 (hexokinase 1)
- VCP (valosin containing protein)
- PFKP (phosphofructokinase, platelet)
- HDDC2 (HD domain containing 2)
- PFKL (phosphofructokinase, liver type)
- ENO1 (enolase 1)
- HPRT1 (hypoxanthine phosphoribosyltransferase 1)
- ALDOA (aldolase, fructose-bisphosphate A)
- HINT1 (histidine triad nucleotide binding protein 1)
- PKM (pyruvate kinase M1/2)
- HKDC1 (hexokinase domain containing 1)
- DPYS (dihydropyrimidinase)
- GPI (glucose-6-phosphate isomerase)
- NUDT7 (nudix hydrolase 7)
- LOC704249 (phosphoglycerate kinase 1 pseudogene)
- ENTPD4 (ectonucleoside triphosphate diphosphohydrolase 4)
- PKLR (pyruvate kinase L/R)
- UPB1 (beta-ureidopropionase 1)
- LOC714548 (phosphoglycerate mutase 1-like)
- NUDT5 (nudix hydrolase 5)
- NUDT8 (nudix hydrolase 8)
- PFKFB2 (6-phosphofructo-2-kinase/fructose-2,6-biphosphatase 2)
- PGK2 (phosphoglycerate kinase 2)
- GAPDHS (glyceraldehyde-3-phosphate dehydrogenase, spermatogenic)
- PDE2A3
- A0A5F7ZFW5
- NT5M (5',3'-nucleotidase, mitochondrial)
- A0A1D5R147
- AMPD3 (adenosine monophosphate deaminase 3)
- PFKM (phosphofructokinase, muscle)
- PARP6 (poly(ADP-ribose) polymerase family member 6)
- ENTPD8 (ectonucleoside triphosphate diphosphohydrolase 8)
- GAPDH (glyceraldehyde-3-phosphate dehydrogenase)
- NUDT10 (nudix hydrolase 10)
- SAMHD1 (SAM and HD domain containing deoxynucleoside triphosphate triphosphohydrolase 1)
- DUT (deoxyuridine triphosphatase)
- pgi
- ENTPD5 (ectonucleoside triphosphate diphosphohydrolase 5)
- GCK (glucokinase)
- LOC695959 (diphosphoinositol polyphosphate phosphohydrolase 3-beta)
- UPP2 (uridine phosphorylase 2)
- ENTPD7 (ectonucleoside triphosphate diphosphohydrolase 7)
- ALDOB (aldolase, fructose-bisphosphate B)
- LOC694593 (enolase 1-like)
- AGGF1 (angiogenic factor with G-patch and FHA domains 1)
- CNP (2',3'-cyclic nucleotide 3' phosphodiesterase)
- CDA (cytidine deaminase)
- SARM1 (sterile alpha and TIR motif containing 1)
- PDE4B (phosphodiesterase 4B)
- DCTPP1 (dCTP pyrophosphatase 1)
- MMUT (methylmalonyl-CoA mutase)
- A0A5F7ZE21
- FITM2 (fat storage inducing transmembrane protein 2)
- NT5E (5'-nucleotidase ecto)
- UCP2 (uncoupling protein 2)
- ITPA (inosine triphosphatase)
- NT5DC4 (5'-nucleotidase domain containing 4)
- ENO3 (enolase 3)
- NUDT12 (nudix hydrolase 12)
- NUDT3 (nudix hydrolase 3)
- XDH (xanthine dehydrogenase)
- PGK1 (phosphoglycerate kinase 1)

GO term: nucleoside phosphate catabolic process
The chemical reactions and pathways resulting in the breakdown of a nucleoside phosphate.
Identifier: GO:1901292
Synonyms: nucleoside phosphate breakdown; nucleoside phosphate catabolism; nucleoside phosphate degradation
Parent terms: is a nucleoside phosphate metabolic process; is a nucleobase-containing compound catabolic process; is a organophosphate catabolic process
Child terms with annotated genes: nucleoside monophosphate catabolic process (18); nucleoside diphosphate catabolic process (48); purine nucleoside triphosphate catabolic process (3); pyrimidine nucleoside triphosphate catabolic process (5); nucleotide catabolic process (89); ribonucleoside triphosphate catabolic process (6); coenzyme A catabolic process (3); fatty-acyl-CoA catabolic process (4); acetyl-CoA catabolic process (1); succinyl-CoA catabolic process (1); malonyl-CoA catabolic process (1)
